GO term: molybdopterin synthase complex
Species: Gallus gallus
Database: Gene Ontology annotations
Description: A heterotetrameric protein complex that catalyses sulfur transfer from the sulfur carrier subunit of molybdopterin synthase to precursor Z to synthesize molybdopterin as part of molybdopterin cofactor (Moco) biosynthesis. In E. coli the subunits are MoaE and MoaD; in human, MOCS2B and MOCS2A. Moco biosynthesis and its constituent molecules are evolutionarily conserved.
Identifier: GO:1990140
Synonyms: molybdopterin converting factor complex; MPT synthase complex
Parent terms: is a sulfurtransferase complex
Aspect: cellular component
Evidence codes: IEA electronic annotation

Genes annotated directly (1):
- MOCS2 (molybdenum cofactor synthesis 2): part of, IEA
